Signature: Thyroid_Siraj07_30genes
Species: Homo sapiens
Database: GeneSigDB
Description: Table 1. Genes up-regulated in thyroid carcinoma compared with non-cancerous tissues
Tissue: Thyroid
Study organism: Human
Platform: affy_U133Plus2
Source paper: PMID 17703498, Table11

Genes (26):
MFGE8 SFN NGEF PDZK1IP1 TIMP1 DUSP5 AGR2 MUC1 PRDM1 RAP2B PMAIP1 MET RUNX1 PHLDA2 EPS8 ENTPD1 CORO2A PLAG1 KRAS EGFR FBXW7 LMO3 DIRAS3 HK2 INHBB
AMIGO2
